# thin cerebellar granule layer

Organism: Mus musculus (genes given as human orthologs)
Source: Harmonizome dataset MPO Gene-Phenotype Associations
Set type: phenotype
Association: gene-phenotype associations from phenotyping studies of knockout mice
Measurement: association by various assays depending on phenotype

reduced thickness of the innermost cortical layer of the cerebellum that contains granule cells (Mammalian Phenotype Ontology, MP_0006099)

Genes (9):
- TP53 (tumor protein p53)
- RB1 (RB transcriptional corepressor 1)
- KCNJ6 (potassium inwardly rectifying channel subfamily J member 6)
- ASTN1 (astrotactin 1)
- GAS1 (growth arrest specific 1)
- CIT (citron rho-interacting serine/threonine kinase)
- RORA (RAR related orphan receptor A)
- GRIN2C (glutamate ionotropic receptor NMDA type subunit 2C)
- NEUROD4 (neuronal differentiation 4)

Link: http://www.informatics.jax.org/searches/Phat.cgi?id=MP:0006099
